# alanyl-tRNA aminoacylation

Organism: Homo sapiens
Source: Gene Ontology annotations
Aspect: biological process
Evidence codes: IBA biological aspect of ancestor; IDA direct assay; IEA electronic annotation; IMP mutant phenotype; TAS traceable author statement

The process of coupling alanine to alanyl-tRNA, catalyzed by alanyl-tRNA synthetase. The alanyl-tRNA synthetase is a class-II synthetases. The activated amino acid is transferred to the 3'-OH group of an alanine accetping tRNA.

Genes annotated directly (3):
- AARS1 (alanyl-tRNA synthetase 1): involved in, IDA PMID:27622773; IDA PMID:28493438; IMP PMID:33909043; TAS PMID:7761427; 2 more
- AARS2 (alanyl-tRNA synthetase 2, mitochondrial): involved in, IEA
- AARSD1 (alanyl-tRNA synthetase domain containing 1): involved in, IEA

Identifier: GO:0006419
Parent terms: is a tRNA aminoacylation for protein translation
Child terms with annotated genes: mitochondrial alanyl-tRNA aminoacylation (1)
